Organism: Homo sapiens
Source: ChEA3 tissue library, retina
Content: genes co-expressed with the factor in samples of this tissue

Co-expressed genes (300):
ANAPC13, INTS9, PLGRKT, DMAC1, SMIM19, SMIM20, TMEM216, ZDHHC4, TMCO1, TIMM8B, ARV1, TBPL1, NDUFB4, COMMD6, IFTAP, NDUFS3, RWDD3, DCTN6, IL11RA, IFT122, ZNF32, CSPG5, CYP39A1, HSD17B8, THYN1,
ARFGAP2, USP19, EIF2B5, GPANK1, ATRAID, FAAH, THAP12, PGAM2, RPL37A, CABCOCO1, KGD4, KRTCAP3, AQP11, RPS13, COX16, ATP5MG, COX6C, GPX7, P4HTM, FMC1, ATP5PB, RBP1, TMEM60, SDHAF3, GPSM1,
ACRBP, KLHDC8B, CACFD1, CDKN1C, MORN2, TMEM86A, AAAS, TBC1D14, COX7C, RPRM, GTF2B, METTL18, KCND2, CNIH1, TMEM128, CTC-435M10.3, RPL15, RPL34, RBM4, RPS27, RP11-281O15.7, DENND2A, TTYH2, TTC12, OR7E14P,
KLHL9, ORC3, C8orf48, ECHDC3, SLC18A3, MAGEH1, TMEM254, PEX7, TMA7, ZNF853, HDHD3, COPZ1, HCRTR2, MRPS18A, SMARCE1P5, TMEM258, RPL35A, PRKCQ, ASPG, COMMD10, HACL1, RPL30, OCA2, RPL24, ALG5,
EIF3F, MMEL1, RP4-740C4.5, PCDHGA3, LMO1, AC144568.4, TMX2, RPS28P7, TUT1, TSPAN11, SMO, ZNF672, RP11-163O19.8, GLDC, PFDN5, COMMD2, PSMB1, BNIP1, AKR7A3, PLPP6, POMZP3, H1-9P, BTC, KATNA1, COX7A2L,
CDC20P1, TMEM125, TSPAN5, DIPK1B, RNF5, DUSP16, PRMT6, WBP1, ESD, RPS20, PLCD1, LRRN2, SEMA4A, COX4I2, CFAP90, RP11-468E2.1, NARS2, PLXNB1, UPK3A, RP11-586K12.13, RPL36AP29, NME5, SARDH, ATP5MC2, PRAP1,
CLCN2, LOXL4, PCDHGA4, SLC16A14, PRSS33, LUZP6, LRRC20, CNMD, DPM2, SLC16A8, MAD2L1BP, GSTP1, TTLL4, CDO1, ZNF511-PRAP1, CHKA, TMBIM4, IFT70B, RAMP1, CLNS1A, YIPF1, NDUFC1, C22orf31, KRABD1, FARS2,
EPHX3, SLC45A2, DALRD3, CCDC167, ESPNL, CYP27A1, ASB12, HACL2, CNPY4, ENOX1, EEFSEC, TSPAN15, LARGE2, KLK11, CYP2W1, KCNQ1, CCDC74A, OXSM, LMBRD1, MRPS18C, LHX2, ACAD10, RUSF1, CYB561D2, AC090505.5,
STOX1, POLL, TSPAN9, CLTRN, TMEM205, CHCHD6, ADRA2C, GDF11, PUF60, MMP21, FIS1, GPR143, SLC25A38, MRPS33, METTL9, TMEM120A, SURF1, OCIAD1, EIF3E, NHLRC1, RPL31, RAB38, NMRK2, CYB5R2, CLYBL,
WARS2, PTH, NDUFS4, TYR, SLC5A6, VILL, SF3B5, TOMM7, DLK2, INPP5K, SFXN4, SLC29A4, POMGNT2, ENTPD8, TPRN, CPZ, TMEM9, SLC35A1, RDH5, DELE1, SSR2, DESI2, AMT, CCDC8, RP11-108M9.5,
NDUFAF4, CCDC28B, TCEA1P3, BAIAP2L2, ADAD2, PHETA2, JAGN1, SLC16A1, UNC13D, CYB5R1, PRSS30P, HDAC11, C16orf96, HIGD2A, RBIS, GALT, DNAJC15, SFRP5, YIPF3, TM7SF2, FAM178B, GSX2, RPL10A, CNNM3, SLC22A8,
MTMR14, UFC1, BDH2, REPIN1, ZNF691, ACP1, AC093787.1, GAS1, EEF1DP1, TMEM255A, SESN3, MED7, NUDT17, ZBTB9, TMEM208, ENO4, CD79B, DHX32, ELMOD2, NUDT14, APH1A, TMEM42, LRCOL1, SRSF8, KLHDC10

Transcription factor: BRF2 (BRF2 general transcription factor IIIB subunit)
